# regulation of synaptic membrane adhesion

Organism: Homo sapiens
Source: Harmonizome dataset SynGO Synaptic Gene Annotations
Set type: biological term
Association: gene-biological terms associations from curated gene annotations
Measurement: association by literature curation

Genes (7):
LRFN3, MAGI2, MAPK14, MDGA1, MDGA2, PCDH8, TAOK2
